Organism: Homo sapiens
Source: Harmonizome dataset NURSA Protein-Protein Interactions
Set type: interacting protein
Association: protein-protein associations by co-occurrence of proteins in complexes recovered using IP-MS
Measurement: protein complex by immuno-precipitation followed by mass spectrometry

Genes (2):
- MYL12B (myosin light chain 12B)
- ERH (ERH mRNA splicing and mitosis factor)

Gene list: CDHR5
cadherin-related family member 5. This gene is a novel mucin-like gene that is a member of the cadherin superfamily. While encoding nonpolymorphic tandem repeats rich in proline, serine and threonine similar to mucin proteins, the gene also contains sequence encoding calcium-binding motifs found in all cadherins. The role of the hybrid extracellular region and the specific function of this protein have not yet been determined. Alternatively spliced transcript variants encoding different isoforms have been described. [provided by RefSeq, Jan 2010] (NCBI Entrez Gene Database, 53841)
Link: http://www.ncbi.nlm.nih.gov/gene/53841
